Disease: Osteoglosphonic dysplasia
Species: Homo sapiens
Database: Orphanet rare diseases and associated genes
Description: A rare primary bone dysplasia with disorganized development of skeletal components characterized by rhizomelic dwarfism, severe craniofacial dysmorphism including craniosynostosis, acrocephaly, a prominent forehead, midface hypoplasia, hypertelorism, depressed nasal bridge, anteverted nostrils, macroglossia, unerupted teeth. Patients also present with short neck, short and bowed limbs, short and broad hands and fingers, and flat feet. Intelligence is not affected.
Identifier: ORPHA:2645
Parent terms: is a Syndromic craniosynostosis; is a Primary bone dysplasia with disorganized development of skeletal components

Associated genes (1):
- FGFR1 (fibroblast growth factor receptor 1): disease-causing germline mutation(s) (gain of function), PMID:15625620
